G protein-coupled GABA receptor activity
Dictyostelium discoideum, Gene Ontology annotations

Combining with the amino acid gamma-aminobutyric acid (GABA, 4-aminobutyrate) and transmitting the signal across the membrane by activating an associated G-protein; promotes the exchange of GDP for GTP on the alpha subunit of a heterotrimeric G-protein complex.

Identifier: GO:0004965
Synonyms: G-protein coupled GABA receptor activity
Parent terms: is a G protein-coupled receptor activity; is a GABA receptor activity
Aspect: molecular function
Evidence codes: IBA biological aspect of ancestor; IEA electronic annotation; IMP mutant phenotype

Genes annotated directly (5):
- grlP (G-protein-coupled receptor family 3 protein 15): enables, IBA
- DDB_G0269620 (hypothetical protein): enables, IEA
- grlQ: enables, IEA; IBA
- grlE (G-protein-coupled receptor family 3 protein 5): enables, IMP PMID:16672332; IEA; IBA
- grlR (G-protein-coupled receptor family 3 protein 17): enables, IEA
